Organism: Homo sapiens
Source: Harmonizome dataset CCLE Cell Line Gene Mutation Profiles
Set type: cell line
Association: gene-cell line associations by mutation of gene in cell line
Measurement: gene mutation by hybrid capture sequencing

Genes (80):
- ACACA (acetyl-CoA carboxylase alpha)
- ADAM28 (ADAM metallopeptidase domain 28)
- ADGRG4 (adhesion G protein-coupled receptor G4)
- AKAP12 (A-kinase anchoring protein 12)
- AKAP9 (A-kinase anchoring protein 9)
- ALPK2 (alpha kinase 2)
- ASPH (aspartate beta-hydroxylase)
- ATR (ATR checkpoint kinase)
- AURKC (aurora kinase C)
- BMP4 (bone morphogenetic protein 4)
- CACNB2 (calcium voltage-gated channel auxiliary subunit beta 2)
- CEP43 (centrosomal protein 43)
- CHRNA3 (cholinergic receptor nicotinic alpha 3 subunit)
- CLTCL1 (clathrin heavy chain like 1)
- CTBP2 (C-terminal binding protein 2)
- EDN1 (endothelin 1)
- EIF2AK1 (eukaryotic translation initiation factor 2 alpha kinase 1)
- EIF4G1 (eukaryotic translation initiation factor 4 gamma 1)
- EP300 (EP300 lysine acetyltransferase)
- EPHA6 (EPH receptor A6)
- FANCC (FA complementation group C)
- FGFR3 (fibroblast growth factor receptor 3)
- FLI1 (Fli-1 proto-oncogene, ETS transcription factor)
- FLNA (filamin A)
- FMN2 (formin 2)
- FN1 (fibronectin 1)
- GRAMD1B (GRAM domain containing 1B)
- GRIA3 (glutamate ionotropic receptor AMPA type subunit 3)
- HIF1A (hypoxia inducible factor 1 subunit alpha)
- HNF1A (HNF1 homeobox A)
- HSP90B1 (heat shock protein 90 beta family member 1)
- IGF1R (insulin like growth factor 1 receptor)
- ILK (integrin linked kinase)
- ITPR2 (inositol 1,4,5-trisphosphate receptor type 2)
- KIAA1549 (KIAA1549)
- KLK7 (kallikrein related peptidase 7)
- KMT2A (lysine methyltransferase 2A)
- KMT2C (lysine methyltransferase 2C)
- MAML3 (mastermind like transcriptional coactivator 3)
- MAP3K1 (mitogen-activated protein kinase kinase kinase 1)
- MAP3K14 (mitogen-activated protein kinase kinase kinase 14)
- MAPKBP1 (mitogen-activated protein kinase binding protein 1)
- MECOM (MDS1 and EVI1 complex locus)
- MERTK (MER proto-oncogene, tyrosine kinase)
- MGA (MAX dimerization protein MGA)
- MLH1 (mutL homolog 1)
- MLLT3 (MLLT3 super elongation complex subunit)
- NCAM1 (neural cell adhesion molecule 1)
- NCOA3 (nuclear receptor coactivator 3)
- NEK3 (NIMA related kinase 3)
- NEK9 (NIMA related kinase 9)
- NOTCH4 (notch receptor 4)
- NPR1 (natriuretic peptide receptor 1)
- NR1H2 (nuclear receptor subfamily 1 group H member 2)
- NUP214 (nucleoporin 214)
- PAX3 (paired box 3)
- PGGT1B (protein geranylgeranyltransferase type I subunit beta)
- PIK3CB (phosphatidylinositol-4,5-bisphosphate 3-kinase catalytic subunit beta)
- PMS1 (PMS1 homolog 1, mismatch repair system component)
- PRKCA (protein kinase C alpha)
- PRKDC (protein kinase, DNA-activated, catalytic subunit)
- PTEN (phosphatase and tensin homolog)
- PTK6 (protein tyrosine kinase 6)
- PXN (paxillin)
- RAD50 (RAD50 double strand break repair protein)
- RASGRF1 (Ras protein specific guanine nucleotide releasing factor 1)
- RB1 (RB transcriptional corepressor 1)
- RECQL4 (RecQ like helicase 4)
- RIPK4 (receptor interacting serine/threonine kinase 4)
- RPS6KA5 (ribosomal protein S6 kinase A5)
- SETDB1 (SET domain bifurcated histone lysine methyltransferase 1)
- STK31 (serine/threonine kinase 31)
- SULF1 (sulfatase 1)
- TEC (tec protein tyrosine kinase)
- TFG (trafficking from ER to golgi regulator)
- TNRC6B (trinucleotide repeat containing adaptor 6B)
- TP53 (tumor protein p53)
- TP73 (tumor protein p73)
- TRIM33 (tripartite motif containing 33)
- VEGFC (vascular endothelial growth factor C)

Set: GMS10
disease: glioblastoma (Cell Line Ontology, CLO_0003547)
